Organism: Homo sapiens
Source: LncTarD

Negatively regulated targets (2):
- miR-124: Gastric cancer, sponge, cell migration(+);epithelial to mesenchymal transition(+); PMID 32439864
- MIR34A (microRNA 34a): Gastric cancer, sponge, cell migration(+);epithelial to mesenchymal transition(+); PMID 32439864

Regulator (lncRNA or gene): GCM1 (GCM transcription factor 1)
